# Vitamin B12-responsive methylmalonic acidemia type cblB ORPHA:79311

Organism: Homo sapiens
Source: Enrichr library Orphanet Augmented 2021
Set type: genes associated with a disease
Resource: http://www.orphadata.org/

Genes (101):
ACAT1 ACAT2 ACY1 AHCY ATP5MC1 ATP5MC3 ATP5MF B9D1 BOLA3 BPHL CNPY2 COQ5 COXFA4 CYP51A1 DCXR DHCR7 DNPH1 EBP ECHS1 ECI1 EI24 ELP6 ERG28 ETFA ETFB
FDFT1 FDPS FMC1 GCAT GCSH GOT1 GOT2 GRHPR GSTZ1 HADH HINT1 HINT2 MACROD1 MDH2 MECR MMAB MRPL27 MRPL3 MRPL48 MRPL57 MRPS11 MRPS15 MRPS16 MRPS18B MRPS21
MRPS23 MRPS27 MRPS33 MRPS7 MSMO1 MTCH2 MVK NABP2 NAXE NDUFA7 NDUFAB1 NDUFB2 NDUFC2 NDUFS3 NDUFS8 NHP2 NIT2 NME1 NSDHL NUDT8 PCBD1 PCCB PDHA1 PEBP1 PHB1
PMPCA POLD2 PPA2 PXMP2 RUVBL2 SCD SFXN4 SHMT1 SLC25A10 SLIRP SNRNP25 SOD1 STOML2 SUCLG1 TACO1 TBCA TLCD1 TM7SF2 TMEM97 TRAP1 TRUB2 TUBG1 TUFM UQCC2 UQCC3
UQCRQ
